Organism: Homo sapiens
Source: Enrichr library Enrichr Users Contributed Lists 2020
Set type: gene lists contributed by users
Resource: https://maayanlab.cloud/Enrichr

Genes (427):
ACAA2, ACOX1, ACSS2, ACTR1B, ADSL, AHI1, AIDA, AKAP5, AKR1B10, AKR1B15, AKR1C1, AKR1C2, AKR1C3, AKR1C4, ALDH3A2, ALG10, ALG10B, ALOX15, ALPK1, AMMECR1, ANGEL1, ANKRD22, ANO10, AQP3, ARHGEF9,
ARL4C, ARL6IP5, ARRDC3, ARV1, ASF1A, ATG4A, ATP10D, B9D1, BCL11B, BLNK, BLVRB, BNIP1, BOLA1, BPNT1, BRMS1L, C1QTNF6, C1S, CABYR, CAMK2D, CAPZB, CARD6, CASP14, CAV1, CCDC83, CCL2,
CCNG1, CCNH, CD59, CDA, CDC42EP4, CDCA3, CDH11, CENPH, CENPM, CERS4, CHCHD10, CHPT1, CHST11, CISD1, CLCA2, CLCN4, CLEC7A, CNTN1, COMMD8, COMT, COPS4, COX17, CPA4, CPVL, CRELD1,
CROT, CUEDC2, CYB5A, CYP4B1, CYP51A1, DARS2, DDHD1, DIO2, DISP1, DKK1, DLAT, DNAH14, DOLK, DPAGT1, DPH5, DUSP3, DYNLL1, EBPL, ECHDC1, EEF1E1, EFEMP1, EGLN3, EID1, ELAC1, ELOVL4,
ELOVL7, EMG1, ENOX2, ENPP5, ENTPD3, EXOSC4, FADS2, FADS3, FAM114A2, FAM13A, FASTKD1, FBXL17, FBXO28, FBXO33, FGFBP1, FGFR2, FIGN, FLRT2, FLRT3, FMO3, FRAT2, FUNDC1, FUNDC2, GABRE, GALNT10,
GALNT6, GALT, GCFC2, GCH1, GEMIN2, GGT6, GJA5, GLIPR1, GLRB, GM2A, GOPC, GPD2, GPR155, GPR39, GPX2, GSTA1, GSTA2, GSTA3, GSTA5, GSTZ1, HAUS4, HCFC2, HEMK2, HEXIM1, HHAT,
HLA-DRB1, HLA-DRB3, HLA-DRB4, HLA-DRB5, HOMER2, HOTAIR, HPGD, HSD17B4, HSD17B7, HSPB8, HTRA2, IDH2, IDS, INSIG1, INSIG2, IRX3, ITGA4, KAT2B, KATNB1, KCTD1, KCTD3, KDM1B, KIAA0319, KRT10, KRT15,
KRT4, KRT5, KRT6A, KRT6B, KRT6C, KRT75, KRT86, LCA5, LGALS1, LGALSL, LIMK2, LIPA, LMAN1, LSM4, LYSMD2, MAF, MAGT1, MAN1A1, MANSC1, MAP2, MAP9, MAPRE1, MATN2, MBTPS2, MCRS1,
ME1, MED28, METTL8, MFN1, MGAM, MINPP1, MIPEP, MIR205HG, MLF1, MLH1, MMP2, MOB3A, MOCS1, MPI, MRPL42, MRPS12, MRPS30, MRPS6, MSRB2, MSTO1, MT1X, MT2A, MTG1, MTHFD2L, MTHFR,
MTMR11, MYO7B, NCSTN, NDUFAF1, NDUFB6, NEK3, NFKBIE, NFU1, NMD3, NMNAT1, NNMT, NRSN2, NTPCR, OBSL1, ODC1, OSGIN1, OTUB2, OVOL2, P2RY2, PADI3, PAIP2B, PDCD5, PDGFC, PELI2, PEX11A,
PEX3, PFN2, PGM1, PGRMC2, PHEX, PHTF2, PIGM, PIK3C3, PIK3R1, PKD1L2, PKIB, PLA2G12A, PLCD1, PLEKHH2, PLOD2, PMVK, PNPLA8, POLR2J, POLR2J2, POLR2J3, PPIC, PPIP5K2, PPM1N, PRDX4, PRICKLE1,
PRKACB, PRMT6, PROM2, PRPSAP2, PRR7, PSTPIP2, PTER, PTGS1, PWWP2B, RAB28, RAC2, RARRES1, RCSD1, RFC5, RNASE1, RNF40, RNFT1, ROBO1, ROCK1, RPL22L1, RPL39L, RPN2, RPS6KA4, RRAGA, RRAS2,
RRP8, RSPH1, S100A10, S100A2, S100A4, S100A8, SASH1, SCD, SCEL, SEC23A, SEMA3C, SEMA3E, SERPINA3, SGCE, SGPP1, SH3TC1, SHPK, SIRT5, SLC16A2, SLC16A4, SLC18A2, SLC1A3, SLC25A15, SLC25A23, SLC27A3,
SLC2A12, SLC31A2, SLC35G1, SLC38A9, SLC44A1, SLC44A5, SLC46A3, SLC6A16, SLC9A6, SLC9B2, SLITRK6, SMPDL3B, SNX7, SOX2, SPOCK1, SPRYD4, SPTLC1, SPTSSB, SQLE, SRSF8, SRXN1, SSU72, ST3GAL2, STARD4, STAT4,
STON2, STRA6, STYX, SUCLG1, SUGT1, SULT2B1, SWT1, SYNJ2BP, SYT12, SYT8, SYTL1, TATDN3, TBC1D7, TBC1D8B, TBPL1, TCEAL1, TCEAL3, TCEAL5, TDG, TESK2, TFAM, TFPI, TGM1, THAP7, THTPA,
TIMELESS, TIPIN, TLCD1, TM7SF2, TMC7, TMEM116, TMEM134, TMEM139, TMEM141, TMEM144, TMEM14A, TMEM168, TMEM25, TMEM38B, TMEM40, TMEM45A, TMEM45B, TMEM68, TMEM9B, TMX1, TMX4, TNNI2, TP53INP1, TRIL, TRIM29,
TRIM6, TSPAN1, TSPAN8, TTLL7, TUBA1A, TXNDC17, UBE2E3, UCP2, USP27X, USP40, UST, VAPA, VAV3, VCF1, VSNL1, WDHD1, WSB2, ZBTB7C, ZDHHC5, ZNF467, ZNF488, ZNF593, ZNF780A, ZRANB3, ZSCAN22,
ZSWIM1, ZSWIM3

Set: RNF40 KD DN log2FC<-0.4
